Organism: Homo sapiens
Source: Harmonizome dataset Allen Brain Atlas Prenatal Human Brain Tissue Gene Expression Profiles
Set type: tissue
Association: gene-tissue associations by differential expression of gene across tissues
Measurement: gene expression by microarray

High expression (613):
FHDC1, ADH4, LPXN, APPL2, ZNF490, SETD7, API5, CHD2, TRIM9, BCL2L14, AKAIN1, HADHA, RMI1, PCMTD1, ST13P18, PHKB, FRMD7, FAM120AOS, RBM17, RAB3GAP1, CHRDL1, PTH2R, GPATCH8, ZSCAN32, NSMCE4A,
CASQ1, ATP7A, PUS10, ST13P2, SLCO1C1, ST13P1, BAZ2B, CDK6, CARF, LYPD6, ZNF559, WARS2, ABCB7, SYNRG, HGD, PHC3, CRNKL1, NEUROD4, SCAF4, H2AC6, APOA5, CLLU1-AS1, AIMP1, RAB12, CENPL,
CUL4B, DBF4B, SCML2, SPAG9, SIK2, GCG, ORC2, JADE1, CNOT7, ZNF562, ARID3B, AASS, SIT1, PRSS33, SKA2, NFE2L2, KLHL24, TIFA, OARD1, HMGN3, ZNF491, MOXD1, PPP2R1B, TMEM135, PDPR,
QSER1, RPS11, ROBO2, ADGRG6, ZNF181, CORO1C, TRIM13, CDKAL1, INSIG2, PER3, ST13, ATE1, BMS1, SMARCE1, ZNF792, DDX6, ZNF107, C6orf62, DOCK2, SGO2, LIMA1, RCOR2, HNRNPKP3, BMPR1A, ARHGAP19,
LINC00977, ZC3H11A, RPL23AP64, SIPA1L2, DDX10, TMEM253, H2BC21, GLIDR, IL20RB, LINC00029, TAF1A, SCARB2, PPP6R3, GPATCH1, CEP70, ZNF230, HNRNPUL2, NUP43, SMIM15, UNC13B, PLCG1, GSX2, DDAH2, LOC100128361, WIPF3,
SON, ZNF140, SORBS2, OR10AD1, IL12A, KDM7A, JAG1, ANKRD40, RPL13AP3, PCMTD2, STK17A, MMS22L, GAS1, BRD7P3, PEA15, KMT5B, NASP, ZNF33A, THAP9, MTX3, TRMO, SYNE2, TPPP2, KAT7, LOC643387,
MSH4, CARD8, CLK2, UNG, TOR1AIP1, EXOSC2, CCDC142, HMGB1P1, TKTL1, AFG2A, BRD7, ATPSCKMT, LOC439933, SLC36A2, SUGT1P1, DAAM2, NIPBL, EFNB1, RSBN1, LINC00470, PLS1, NINL, CLK2P1, ZNF799, PPP1R17,
HGF, SRSF1, METTL15, WASL, SNW1, TFDP2, NRG1, CINP, AASDH, BFAR, STAG1, PRKY, ZNF83, GPR39, NUFIP1, PRELID3A, ZNF695, ZNF80, ERMAP, H3-5, TMEM200C, SREK1, ZNF266, WNT16, DNMT3B,
MGC72080, TMTC2, PARP11, ZNF510, MKRN3, TEX15, KRI1, RRM2, BTF3, ZNF154, TSPAN5, RTL5, PRR15, EFNB2, ROM1, SETSIP, CTAG1B, NOM1, RASGRP1, VIRMA, SPRTN, ST13P4, AKT1S1, ZC3H12C, ABCA11P,
ZNF44, PHACTR4, RNF135, MLLT3, RFWD3, LRRC57, ZNF189, TIAL1, NHLH1, DENND4C, MED1, MXI1, CTPS2, KYAT3, SLIRP-OT1, ZNF473, ZNF823, ZNF638, CELF2, ZNF232, SPEN, SMIM7, FGFR2, SMC3, DIDO1,
NOX4, TET1, HAUS1, ZKSCAN3, XRRA1, PHF6, RSF1, USP47, KCTD6, LINC00921, SRSF4, DDX60, IPO7, SPG21, SERPING1, HS3ST1, NCAPG, ZNF112, AKIRIN2, SPAG16, GKN2, CCNJ, ANGPTL1, FMO4, CNEP1R1,
TIGD6, HNRNPA1P12, HNRNPD, DPPA2, PGLYRP2, GMCL1, RTF2, ZNF718, ADH5, MACROH2A1, S1PR3, DEK, CTBP2P5, NUDT4B, HUNK, SEC63, ADAM22, HIGD1C, BMS1P2, CTBP2P4, LNPK, N4BP2L1, PCNP, PSEN1, SORD,
ZNF195, EXOSC9, THUMPD1, EQTN, UNC5D, DDX3Y, ATG10, ZNF439, NCK1, MEX3C, ZNF69, TOB2, PRKX, ABHD3, MKRN2, LY6G6D, ARID4B, ZNF217, TRIP4, CD72, GUSBP2, DMC1, BTF3P11, ZNF93, RPS13,
ANKRD10, METTL23, ATAD5, SMR3B, DHX32, LRP8, EPM2A, CARD18, STK3, ABCD3, FAN1, FOXM1, ZNF286A, TBC1D5, ANXA2P1, SOAT1, MCL1, SGCB, HORMAD2, PRPF38A, HNRNPA0, DENND5B, GABPB1, FAR1, ZNF776,
WFDC21P, GTF2I, IL33, NBR1, PDLIM7, MIR99AHG, MTCL1, CHTOP, WDR53, IVD, ISY1, GSAP, TMEM245, ETNK1, GUSBP1, LOC401777, ATF7IP, SWI5, FOLH1, PIK3C2A, PPP2R5C, SLC39A11, HJURP, CENPI, CXorf38,
VAMP3, NEUROG1, NT5C2, MED20, MAP3K20, SLC15A2, CEP57L1, HNRNPCL1, POC5, ZNF616, ARF6, GPSM2, PHIP, CD247, CLDN20, RTRAF, GUCY1B2, SPECC1, TMEM177, CNOT8, NPM1P39, ASCL1, ERCC5, ZNF664, MTFR1,
CLRN1, GTF3C2, LOC729088, LOC728533, PAIP2, THOC2, GTF2IRD2P1, CEP97, KRABD1, HMGB3P1, ZNF253, ANTXR2, SEC22A, ERI2, DBF4, POU3F2, ZBED1, TRPM7, HNRNPA1P35, SPATA13, DUBR, ADCY7, KRT4, CTNNA1, HNRNPA1P33,
ANXA2P3, H2AC17, ARL5B, ZNF669, CCL19, TMEM158, ALDH7A1, KANSL3, SLC25A20, EXT2, RLBP1, AMBP, HNRNPK, SPHK1, CKAP2L, CALML6, NEK2, CCND2, CEP350, USP46-DT, AS3MT, MIX23, TMEM217, TEC, DEPDC1,
UPF3B, EXTL2, CCDC93, SCRN2, DDX55, NXN, TWNK, ZDHHC15, PITPNB, PPIL4, BCCIP, CKAP2, DPPA3P2, NUP35, ATP10B, FHOD3, TARDBP, SMARCC1, ARHGAP12, SFRP1, MGC70870, LOC646517, PAFAH1B1, CNNM2, NUDT4,
ZNF212, FNTA, TP53INP1, DUSP16, HPS5, HMGB1, SOX4, LIMD1, ZNF443, LOC100288788, POFUT3, FUT9, KIF20A, FEM1B, HMGB1P16, PIK3CA, SPATA1, LIN9, MYNN, H3C11, PLAAT5, SOX11, URI1, DCAF16, RNASE4,
E2F7, H3C13, EPC1, KBTBD2, SUGCT, ACAD11, H2AC11, HNRNPA3P1, CDK5RAP2, CAB39, PDE6B, ARNT, FANCC, C3orf49, CROT, HOPX, HIF1AN, ARAP2, RSRC1, H3-3B, DEPDC7, WDR5B, BCLAF1, PLAC9, KDM5B,
TMED5, LMNB1, HNRNPA1L2, HEG1, CCER2, MBTD1, LRGUK, RMP64, MBTPS1, SCAF8, CYP20A1, MEGF10, ESCO2, ADPRM, STX16, RPL10L, SERP1, PPM1D, PDK2, PRDX1, EOMES, HNRNPA2B1, GPX3, FOXN4, CENPE,
CREB1, HYCC1, KIAA0586, ZNF137P, NLRP14, GC, TARS2, PBK, CNR1, ECT2, DLEU1, PIR, HNRNPA1P60, HELLS, LOC100129917, DVL3, KLC1, STATH, DMRTA1, FNDC8, RIT1, CDKN1B, CRIPTO3, LOC440181, CREB3L4,
RAB8B, PCGF6, SCRT2, CA3, SNRNP35, MICU1, ZNF555, ZNF691, CD177, PRDM13, KCTD20, SUPT20H, MELK, DCTN5, ABCD4, CSTF2T, CERK, FABP12, IL18R1, UBTD2, CHMP1B, DNAJC18, RNASEH2B, RBMS2, GRAMD1B,
FOLH1B, FBXL3, MYBL1, ZNF564, STK17B, DUSP14, ACVR2B, NFKBIL1, SNCAIP, CRCP, PLS3, SUGT1, POGLUT1

Low expression (604):
NFE2L3 DOC2A TRPM2 ZNF876P SYCE1 BBS12 FADS3 ABCC10 CCDC24 ABLIM1 HLA-DRB1 CLEC12A ARHGEF33 ASB2 FBXL18 CARD10 PCOLCE2 GPLD1 N4BP3 TPST2 MICAL2 HHATL HYOU1 ENTPD7 DALRD3
PDGFA ADAMTS2 ARMC9 EZHIP CCL3 ANKRD13D SULT1A4 GAS7 S1PR2 FBXO36 ADCY5 TMEM236 IL27RA SYCE3 LMNTD2 STPG1 RABL2A MAP2K3 PRODH ERICH5 AMTN LIAT1 NGEF SLC39A9 BBS5
SULT1A2 PEX39 RABL2B GCHFR CYB561 CLEC11A ARRDC2 FBXO15 CENPBD2P NAGPA SLC41A2 AMD1 KCNJ14 CCDC85B FAAP100 GPR176 RHBG UQCRFS1 CSPG4P2Y LOC727983 SPSB2 KCTD21 ROPN1L FOXD4L3 NUDT6
PLB1 FBXO6 ATG16L2 DPCD HCST IQCH KCNC4 BMAL2 REEP6 KCNMA1 RHOF HBQ1 C2CD4C SMIM10L2B PPOX RFLNB SPEG BCL2 OPRL1 MGAT4A ITGA9 RAB3B SPATA33 DOC2GP ARL2
CLCNKB MAGIX NEBL TEKT4 DIPK1B SLC48A1 GABRA5 TRAPPC5 CHST8 TMEM121 KCTD13 RAET1K PTK2B KCNS1 CREG1 PTPRN2 MESP1 ABCC8 CCL3L1 PPCS TRARG1 HLA-DRB3 ABCG4 JUNB IPO4
PHLPP2 KIAA0319 YBX2 LGALS14 LGMN CDH5 CFD LOC729732 IL1RAP TPGS1 BIN1 SPEF1 DUSP9 CNTNAP3 IL1B KPNA4 CEBPB CAMKK1 SRD5A3 CCNQP1 ENTREP2 PFKP SPATA17 SIKE1 C2CD2
EID2B RIMS4 ARMH1 HS3ST4 COX6A1 ZBTB47 CLDN7 ABHD12 ELK3 EGFL7 SPATA4 TMEM266 CCDC192 CD8B PCED1A CYP26B1 LGR6 USP29 HPGD LMLN CFAP92 PIGW ECEL1 SLC33A2 SNAPC4
PKP2 NTRK2 DUSP23 CDK20 ZC3H12B ENTREP3 DYNLT2B SAG PLXNA1 SHANK3 PSMG1 EXOC3L1 TM7SF2 F8 ARMC12 RELB TTL LINC01126 TMEM53 SYNGR2 VAT1 CCN3 RAB15 OSTM1 CTXN1
CLUL1 ABHD17AP3 UFSP1 SLX4 UCHL1 SNTG2 DIRAS3 CCDC107 LRWD1 SYT5 LRRTM1 WTIP ETS2 C1QTNF4 LYVE1 TESC ATP6V0B SPATA12 DYSF TMEM38A RASL10A OSCP1 ZNF215 OCRL LRRC73
TMED3 RARS1 FGF14 OCEL1 HCG4 NEBL-AS1 RUNDC1 OR13H1 MAMLD1 BEAN1 PYGB MARCHF2 PTPN3 CHRNA7 SLC2A13 MICOS13 SAMD15 NEK10 RASGRP2 LINGO2 CALB1 FEZF1 OLFM3 ZC3H7B AREL1
PAXX MPC1 SSX9P CABLES1 TMEM63B ORAI2 SLC16A2 STK11IP ZNF324B RAB43 PSMG4 NMS PUSL1 MAEL RAB3IL1 SPATA6L GHITM TPBG SFTPD OR2Y1 PTPRN TSKS OR6K6 FZD9 FAM8A1
DTNB TMEM250 GBA3 NME5 PIP4P1 RAPSN CLEC2L MPV17L TEKT4P2 ODAD4 LINC00421 FLJ13744 SNORC TMEM74B LRRC4B NDUFA11 DUSP5 DBNDD2 PARM1 LORICRIN AAGAB TNNI3 RGS19 APBA1 SDS
ALCAM GPR162 TRIM11 SLC9A5 TGM3 KRT86 LOC441052 LINC02870 KCNB1 DNAH5 CD320 CCNQ TYR REG3G MIOX MFSD12 ID3 SULT1A1 OSGIN2 SH2D3A SIM2 STXBP5L SYNJ2 CBX6 FUCA1
GOLT1B SLC41A3 DEFB132 GDF1 ADAMTS8 STK11 DNAJB13 LY6G6F KSR2 COQ10B SETD4 METTL21A PCDH7 AP1G2 PSMG3 GPR61 TSPAN4 PNCK CYP4A11 SLC27A4 ARHGEF4 B9D1 MCHR1 MARCHF10 SMKR1
FOXI1 THEM6 PRRT1 TXNDC5 SLC61A1 LINC00158 DRC11 RIPPLY3 MTHFD1L FAM153A PRR29 EVI5L POR SPIDR ABHD14A GARIN5A RUNX3 SLC39A3 CYP2S1 ARHGAP44 PRDM11 LOC729164 AGMO CARMIL2 NDUFB9
FAM156A PHKG1 FASTK PLPP2 B3GALT6 PRRT3 ADAMDEC1 DTNBP1 IL13RA2 TPRG1L B3GALT4 PKNOX2 CDKL1 PTGER3 GALNT10 INAFM1 NAA80 UQCRQ MTCH2 SLC29A1 OPCML NDUFB2-AS1 PRKAG2 HTR1F FAM174B
AQP11 BOLA3 KCNQ5 BATF3 CALHM6 BMP5 FBXO10 ACRV1 SCO2 STK16 OR2L13 ADAMTS14 MATCAP2 ADH1A SOX14 HRH3 PTPRS TMOD4 MYRIP SIMC1 HRH2 UNC13C CIDEB ZNF658 SLIT3
RNF212 PLA2G5 C1QTNF12 RAB3IP ANO2 SAE1 SCN4B COL6A6 RAB35 RASGRF2 NOL6 PRR7 SH3BGRL2 RNF167 POLR3G HSD11B1 TAPBPL GABRG1 C10orf55 ABHD17A TTC23L CDH26 AMPD2 STAR TRIM35
MCF2 WFDC3 LGR4 SLC25A28 SYNGR3 RAB29 CRLF1 CFAP36 ZDHHC24 USP27X SGK1 B3GNT6 NPTXR IL25 CDKL2 LINC00937 FMNL1 FIBIN LGALSL CHRD IMPDH1 PLPPR2 HPS1 RFPL1 COL28A1
LINC02076 PANK3 EHBP1L1 SYNJ1 KLHL36 FBXL21P KRT25 SMIM10L2A WNT10B TSTD1 RHEX ANKRD65 DDN GAL3ST1 LINC00205 LPO ETV2 F12 LPCAT4 MRPS6 SPIN2B AMER1 MUC3A HSD11B2 PTPRE
KIF9 DND1P2 AJAP1 CD8A IQCK TBX5 SNCA GHR ADI1 TRAF3 PCP4 PPM1J EPHA10 RNASE2CP SCAMP5 HOXD11 PTPN5 TPRN TRAPPC14 SLC7A10 FAM81A HSPH1 NEURL1B NLE1 SPINT2
IGHMBP2 PCYOX1L RGS14 TRPM3 POLR2I FAM153B NDUFS8 RGMB MAGEB2 HSPBP1 DMRT2 TBC1D8 RSPO3 SLC68A1 AMIGO2 PRKACA RITA1 ENTPD6 TMEM14A CASK MAFG ODAD3 KCNH2 ZDHHC14 ASCL4
SLC46A1 RNF19B TMEM151A MBLAC2 TLN2 SNX10 DLG4 SLC25A39 SULT1E1 CHAC2 TOLLIP KCNA1 GRIK2 DDI2 MADCAM1 CLPTM1L NKX2-6 CD163 CLEC1A TBC1D7 PTGDS RELL2 CYSRT1 DGCR6L UBAC1
CCL14 POLR3H PINK1 BBOF1 DOCK3 MYL7 DGCR6 ASPNAT IRX2 GFPT2 OGN SKI OR8S1 CALY LGALS8 TPD52 IFITM10 KLKB1 CHCHD6 PPM1H NPAS2 ATF7IP2 PAX9 PSEN2 DEFB130A
POU2F2 PLCH2 SOX10 PPARG

Gene list: inner SZ in ventrolateral prefrontal cortex
